microRNA set: GO0008610 lipid biosynthetic process
Species: Mus musculus
Database: miEAA, miRWalk GO mature

microRNAs (28):
- mmu-miR-340-5p
- mmu-miR-297a-5p
- mmu-miR-122-5p
- mmu-miR-206-3p
- mmu-miR-181a-5p
- mmu-miR-219a-5p
- mmu-miR-223-3p
- mmu-miR-362-5p
- mmu-miR-9-5p
- mmu-miR-199a-3p
- mmu-let-7b-5p
- mmu-miR-7b-5p
- mmu-miR-451a
- mmu-miR-34b-5p
- mmu-miR-136-5p
- mmu-miR-26a-5p
- mmu-miR-425-5p
- mmu-miR-301b-3p
- mmu-miR-24-3p
- mmu-miR-190a-5p
- mmu-miR-541-5p
- mmu-miR-101a-3p
- mmu-miR-15a-5p
- mmu-miR-124-3p
- mmu-miR-181b-5p
- mmu-miR-149-5p
- mmu-miR-758-3p
- mmu-miR-17-5p
